# Abnormal Ocular Fundus Morphology MP:0002864

Organism: Mus musculus
Source: Enrichr library MGI Mammalian Phenotype Level 4 2024
Set type: genes associated with a phenotype
Resource: http://www.informatics.jax.org/

Genes (37):
Pitx3, Cnga1, Bbs4, Trp53, Prph2, Rp1, Rbp4, Pde6b, Lpcat1, Clcn2, Cacna1f, C1qtnf5, Ctnna1, Mfrp, Pde6a, Syne2, Crx, Prkcq, Rs1, Adamtsl4, Vldlr, THUMPD3-AS1, Rxra, Mitf, Ttll5,
Rpgr, Rho, Slc4a7, Impg2, Sptssb, Rom1, Cx3cr1, Slc4a5, Crb1, Gpr143, Slc24a5, Lama1
